Phenotype: decreased cellular HMW SUMO conjugate level
Species: Schizosaccharomyces pombe
Database: PomBase single-locus phenotype annotations
Description: A cell phenotype observed in the vegetative growth phase of the life cycle in which the amount of protein having high molecular mass due to polySUMO conjugation is lower than normal.
Identifier: FYPO:0005630
Synonyms: decreased cellular high molecular mass SUMO conjugate level during vegetative growth; decreased cellular high molecular weight SUMO conjugate level during vegetative growth; decreased cellular HMW SUMO conjugate level during vegetative growth; reduced cellular HMW SUMO conjugate level
Parent terms: is a decreased protein level during vegetative growth

Genes whose perturbation gives this phenotype (6):
- nse2 (Smc5-6 complex non-SMC SUMO ligase subunit Nse2): nse2-RINGdelta (partial_amino_acid_deletion, Not assayed or wild type, gel electrophoresis) PMID:41330900
- nup132 (nucleoporin, WD repeat Nup132): nup132delta (deletion, Western blot assay) PMID:26221037
- nup60 (nucleoporin Nup60): nup60delta (deletion, Western blot assay) PMID:38917328
- pli1 (SUMO E3 ligase Pli1): pli1delta (deletion, gel electrophoresis) PMID:41330900; pli1delta (deletion, gel electrophoresis) PMID:21444718
- pmt3 (small ubiquitin-like modifier pmt3): pmt3-KallR (amino_acid_mutation, Not assayed or wild type, gel electrophoresis) PMID:41330900; pmt3-KallR (amino_acid_mutation, Not assayed or wild type, Western blot assay) PMID:38917328; pmt3-D81R (amino_acid_mutation, Not assayed or wild type, Western blot assay) PMID:21444718
- slx8 (SUMO-targeted ubiquitin-protein ligase E3 Slx8): slx8-29 (unknown, Not assayed or wild type, Western blot assay) PMID:26221037
